positive regulation of macrophage migration
Sus scrofa, Gene Ontology annotations

Any process that activates or increases the frequency, rate or extent of macrophage migration.

Identifier: GO:1905523
Synonyms: up regulation of macrophage migration; up-regulation of macrophage migration; upregulation of macrophage migration
Parent terms: is a positive regulation of mononuclear cell migration; is a regulation of macrophage migration
Regulates: positively regulates macrophage migration
Child terms with annotated genes: positive regulation of macrophage chemotaxis (11); positive regulation of microglial cell migration (2)
Aspect: biological process
Evidence codes: IEA electronic annotation

Genes annotated directly (2):
- CSF1 (colony stimulating factor 1): involved in, IEA
- MMP14 (matrix metallopeptidase 14): involved in, IEA

Further genes annotated to more specific terms (11):
MSTN, LOC100737180, AKIRIN1, TREM2, RARRES2, TNFSF18, MDK, C5AR1, CMKLR1, C3AR1, LOC110260995
